# mast cell, uterus

Organism: Homo sapiens
Source: Human Reference Atlas ASCT+B tables
Organ: uterus
References: https://doi.org/10.1101/2021.01.02.425073

Gene markers (4):
CD69, MS4A2, KIT, CSF1

Located in: statum functionalis
